Gene list: MP:0003123 paternal imprinting
Species: Mus musculus
Database: Enrichr library MGI Mammalian Phenotype 2017
Set type: genes associated with a phenotype

Genes (14):
Ascl2 Axin1 Cdkn1c Cited1 G6pdx Gnas Grb10 Hells Meg3 Phlda2 Plac1 Plagl1 Rasgrf1 Ube3a
